GO term: thymine catabolic process
Species: Xenopus tropicalis
Database: Gene Ontology annotations
Description: The chemical reactions and pathways resulting in the breakdown of thymine, 5-methyluracil, one of the two major pyrimidine bases present (as thymidine) in DNA but not found in RNA other than (as ribothymidine) in transfer RNA, where it is a minor base.
Identifier: GO:0006210
Synonyms: thymine breakdown; thymine catabolism; thymine degradation
Parent terms: is a pyrimidine nucleobase catabolic process; is a thymine metabolic process
Aspect: biological process
Evidence codes: IBA biological aspect of ancestor

Genes annotated directly (2):
- aldh6a1 (aldehyde dehydrogenase 6 family member A1): involved in, IBA
- dpyd (dihydropyrimidine dehydrogenase): involved in, IBA
